CORL23
Homo sapiens, Harmonizome dataset CCLE Cell Line Gene CNV Profiles

disease: carcinoma, large cell (Cell Line Ontology, CLO_0002585)

Set type: cell line
Association: gene-cell line associations by copy number variation of gene across cell lines
Measurement: copy number variation by microarray

High copy number (300):
SLC41A3, C3orf22, SNX4, TSPAN9, CHST13, PRMT8, FGF23, ALDH1L1-AS1, TXNRD3, TEAD4, KLF15, CPNE4, UROC1, CRACR2A, NUP210P1, FAM86JP, TULP3, PLXNA1, ALG1L1P, ALDH1L1-AS2, ZXDC, TIGAR, ROPN1B, MIR548I1, ALDH1L1,
CFAP100, PARP11, CHCHD6, OSBPL11, MIR5704, MIR5092, MUC13, HEG1, ZNF148, SLC12A8, ACKR4, TOPBP1, CDV3, SRPRB, TF, BFSP2, NPHP3, UBA5, DNAJC13, ACAD11, NPHP3-AS1, NPHP3-ACAD11, ACP3, IQGAP1, MIR4302,
C3orf36, RAB6B, FAM86HP, TMCC1-DT, TMCC1, PLXND1, IFT122, ISY1-RAB43, ISY1, RPL32P3, H1-10, COPG1, CNBP, HMCES, TRH, H1-10-AS1, SNORA7B, MBD4, RAB43, EFCC1, MGLL, EFCAB12, EEFSEC, LINC01565, GP9,
ACAD9, RPN1, LOC653712, H1-8, RHO, CFAP92, RAB7A, DNAJB8-AS1, SEC61A1, GATA2, DNAJB8, LOC90246, KBTBD12, RUVBL1, RASSF8-AS1, RASSF8, TPRA1, MCM2, ABTB1, PODXL2, ASTE1, ATP2C1, PIK3R4, COL6A6, MRPL3,
NUDT16, SNORA58, LOC339874, NUDT16L2P, NEK11, COL6A5, ITGB5, ANAPC13, KY, CEP63, LMNTD1, EPHB1, SOX6, LRATD2, TRIM49C, SLCO2A1, LINC00861, OR52E8, MIR1206, AMOTL2, MIR4788, SVIL, DNAI7, ETFRF1, MIR1205,
RYK, KRAS, MYO1H, COL6A4P2, SH2D4A, MYC, MIR1207, PVT1, MIR1204, MPG, FAM234A, ARHGDIG, RGS11, NAV2, WFIKKN1, METTL26, MCRIP2, WDR90, WDR24, JMJD8, RHBDL1, RHOT2, STUB1, SPIDR, POLR3K,
GPR158, MIR5587, LINC00235, CAPN15, MIR3176, PDIA2, NHLRC4, PRR35, PIGQ, NME4, DECR2, PGAP6, LOC100134368, AXIN1, LUC7L, RAB11FIP3, RAB40C, MRPL28, SNRNP25, CASC8, RHBDF1, NPRL3, POU5F1B, SRP54, HBM,
HBA2, HBQ1, HBA1, CLEC18B, ZBTB20, ADPRHL1, MIR4796, TMEM108, GTPBP8, MIR4446, SIDT1, SPICE1, CFAP44-AS1, CFAP44, RMP64, NECTIN3-AS1, NECTIN3, PLCXD2, ZBED2, CD96, C3orf52, MIR567, GCSAM, DRD3, ZNF80,
QTRT2, NAA50, TAGLN3, TMPRSS7, ABHD10, USF3, SLC9C1, PHLDB2, CD200R1L, CD200R1, SLC35A5, ATP6V1A, BTLA, CD200, MIR568, TIGIT, ZDHHC23, TUSC7, BOC, CCDC191, CCDC80, ATG3, ZBTB20-AS1, MIR198, FSTL1,
GRAMD1C, LRRC58, NR1I2, GSK3B, GPR156, B4GALT4, UPK1B, IGSF11-AS1, CD86, PHKB, CFAP91, COX17, POPDC2, ARHGAP31, PLA1A, ADPRH, NDUFB4, TMEM39A, TIMMDC1, POGLUT1, CD80, HGD, RABL3, NEDD4L, TEX55,
GTF2E1, CASR, HBZ, ILDR1, POLQ, DTX3L, MIX23, CSTA, WDR5B, FAM162A, HCLS1, MUC4, PARP14, PARP15, LOC283922, SLC15A2, EAF2, PARP9, ARGFX, KPNA1, STXBP5L, SLC49A4, LOC100129550, HSPBAP1, TAF9B,
MIR548M, SEC22A, IQCB1, GOLGB1, GAP43, PDIA5, FBXO40, SEMA5B, GPR174, ITM2A, MIR4328, P2RY10, TBX22, CYSLTR1, RTL3, LPAR4, TENT5D, HACD2, MYLK-AS1, ADCY5, LSAMP, PGK1, MYLK, CCDC14, ROPN1

Low copy number (224):
MYO18A, ATP2B1, PYHIN1, NLGN4X, C19orf38, PTPRK, TAAR2, TAAR1, VNN1, TBPL1, HLA-DQA1, ZNF702P, APOL1, IMPG1, LPA, MIR577, UGT8, RPS27A, CLHC1, PRORSD1P, CCDC88A, MGAM, REXO6P, HLA-DQB2, LINC01061,
APOL2, MTIF2, MIR1973, NDST3, SNHG8, SNORA24, MIR1243, MYOZ2, FAM20A, CEP170P1, ARSJ, TRAM1L1, LOC645513, ARLN, FABP2, DCLK2, METTL14, MAD2L1, NEUROG2, MIR302D, MIR302B, MIR302C, MIR367, MIR302A, LARP7,
LMX1B, USP53, PRSS12, ZGRF1, LOC285074, RASGRP3, TP53, PDE5A, NAV3, SPECC1L, PRDM5, ALPK1, TBL1X, TRABD2B, NDST4, SYNPO2, NKAIN2, CNTNAP5, SPAG16, CNTNAP4, CKMT1A, CIMAP1B, ROBO1, SERPINB11, ESPNP,
ACACA, MXI1, FAM9C, GS1-600G8.3, ATXN3L, TMSB4X, TLR7, MSL3, HCCS, DDT, ANK2, ATG10, PSD2, AMELX, PHKA2-AS1, PHKA2, SEC24D, EIF1AX, RPS6KA3, SCARNA9L, MIR23C, MAP7D2, PDHA1, ESRRG, SUPT20HL2,
ZFX-AS1, EIF2S3, SUPT20HL1, ZFX, CXorf58, SAT1, CBLL2, YY2, SMPX, MBTPS2, KLHL34, PHEX-AS1, CNKSR2, LOC729609, RS1, CDKL5, DDTL, BEND2, ARX, SCARNA23, KLHL15, PTCHD1, APOO, PRDX4, DDX53,
PHEX, SMS, BCLAF3, CAMK2D, SCML2, SCML1, PPEF1, GSTT2B, MAGEB6, RBBP7, TXLNG, ZRSR2, INE2, CA5B, CPA6, MAGEB18, VENTXP1, PPP4R3C, LOC100288814, CCDC144BP, MIR548AX, S100G, AP1S2, CA5BP1, FAM106A,
BMX, MOSPD2, GEMIN8, FANCB, LINC01203, RAI2, MIR4768, POLA1, DCAF8L1, MAGEB10, TASL, GRPR, SYAP1, CLTRN, ACE2, EGFL6, RAB9A, TRAPPC2, SSX5, PDK3, NHS, RBM10, NDUFB11, USP11, CDK16,
INE1, UBA1, TLR8, TLR8-AS1, REPS2, GLRA2, VEGFD, ASB11, PIGA, OFD1, TCEANC, FTSJ1, SSX3, SLC38A5, EBP, PORCN, ACOT9, MAGED1, GSPT2, TSPYL2, GPR173, PPP1R3F, FOXP3, CCDC22, ADGRG2,
GAGE8, GAGE13, GAGE4, GAGE5, GAGE2D, GAGE12J, GAGE12I, GAGE2E, GAGE2A, GAGE2B, GAGE2C, GAGE7, GAGE12F, GAGE12E, GAGE12G, GAGE12D, GAGE12B, GAGE12C, GAGE1, GAGE6, GAGE12H, SNORA11C, ARAF, CFP
